# decreased cellular sensitivity to oxidative stress

Organism: Mus musculus
Source: Mouse Genome Informatics, Mammalian Phenotype annotations of single-gene genotypes

reduced incidence of cell death or enhanced production of reactive oxygen species after exposure to a variety of stress conditions including ionizing radiation, exposure to xenobiotics, inflammation, and phagocytosis

Genes whose perturbation gives this phenotype (2):
- Shc1 (src homology 2 domain-containing transforming protein C1): Shc1<tm1Pgp>/Shc1<tm1Pgp> PMID:10580504
- Ucp2 (uncoupling protein 2 (mitochondrial, proton carrier)): Ucp2<tm1Rcq>/Ucp2<tm1Rcq> PMID:15147521

Further genes annotated to more specific terms (4):
Alkbh7, Ppif, Tmem175, Erp29

Identifier: MP:0008413
Synonyms: decreased cellular susceptibility to oxidative stress; increased cellular resistance to oxidative stress; reduced cellular sensitivity to oxidative stress
Parent terms: is a abnormal cellular response to oxidative stress; is a decreased response to oxidative stress
Child terms with annotated genes: decreased cellular sensitivity to hydrogen peroxide (5)
